Organism: Caenorhabditis elegans
Source: WormBase development annotations

Genes expressed at this stage: WBPaper00040986 (56):
egl-5 moe-3 tbx-8 ceh-16 gadr-1 eor-1 nhr-23 cep-1 glp-1 cdc-5L elt-6 tps-2 dhhc-10 madf-10 mab-5 nhr-49 pha-4 egl-27 pal-1 F21D5.9 R144.3 ceh-21 cnd-1 nhr-25 myrf-2
ttx-3 unc-130 attf-4 rbm-26 lin-26 lin-39 rad-54.L2 ceh-6 C50F7.5 ama-1 ceh-43 sup-37 ceh-41 C25D7.10 saeg-2 dsl-1 nhr-69 nfyb-1 fkh-4 mnm-2 pgp-3 sdz-28 swsn-7 nhr-171 alr-1
nhr-68 ges-1 lsy-27 die-1 elt-1 zip-8

Life stage: 394 min post first-cleavage Ce
The time period encompassing the 394th minute post first cleavage at 20 Centigrade with respect to Sulston's lineage tree.
Identifier: WBls:0000505
Parent terms: is a occurrent; is a C. elegans life stage occurring during comma embryo; part of comma embryo Ce
